Organism: Homo sapiens
Source: Harmonizome dataset TISSUES Curated Tissue Protein Expression Evidence Scores
Set type: tissue
Association: protein-tissue associations by integrating evidence from manual literature curation
Measurement: association by literature curation

Genes (2166):
ARSA, ARL2BP, AVPR2, ATP2C2, ABHD1, ARMCX3, BCL7A, ANKRD20A3P, ADAMTSL4, CAPZA3, COPA, AKT2, COX7A2L, CLEC1A, CCDC61, APBB1IP, INTS13, ADCY8, CACNB3, BOLL, AARS1, AP3D1, AMPD3, CDC23, CELA2A,
ATP2B2, ABHD14B, CYP2C9, SGF29, SPACDR, CHCHD6, ANXA8L1, CABS1, A4GALT, CAPZA1, BANF1, ADAM12, BARHL1, CCDC70, CYP4F22, CHD2, CEP63, CEP170B, ARHGEF6, CYTH1, ABI2, CYB5A, CHST2, SOFU1, ANK1,
GRK2, CDK5RAP3, C9orf78, AXIN1, BAG1, DAG1, CD47, CT83, CC2D2A, ACT, CBX4, BDH2, DAPK1, COLGALT1, CEP97, ASPM, B4GALT3, CES4A, ARNT2, CD52, ACBD5, ALPK2, DUSP15, CAPN15, DCAF12,
BAZ1B, COQ9, ATF4, CXCR2, CATSPER1, CYB5R2, CLDN2, ATM, CTC1, AHNAK, AHCY, CCDC25, CDNF, AP1M2, C16orf78, ABHD15, CNTNAP3B, CPO, ALKBH3, ARL17A, CHRDL1, AKT1, AMIGO1, CPNE5, ADAMTSL1,
CNPY4, CDYL, BRAP, ALDOC, ATG101, CYB5B, ATOX1, BRWD3, AKAP10, CFAP410, ANP32B, DDB2, CHD3, DCX, COL1A2, CBARP, CDK9, BPHL, ADM5, ADNP, CNOT3, AP4E1, B3GALT1, BASP1, AK8,
COX4I2, ATXN7, COMMD5, D2HGDH, AP5M1, CA5A, CMTM2, POPDC1, CD36, CTCF, ARHGEF10L, CPD, BRIX1, AMER1, ARHGEF7, C10orf90, CEP152, CDC42BPA, ARG2, BNIP3L, ALDH1L2, ARFGAP2, CHTF8, DCLRE1A, ATAD1,
ADAM20, CBR3, CALCA, CLEC3A, CENPB, CEP170, CCDC51, AP2A1, ACADVL, CEP70, BTBD6, AKAP8, ADD1, DDHD1, CMTM1, CDK2, VSIR, ASCC3, ANTXR1, BLOC1S6, ARMCX2, CNOT1, ANAPC2, ATF7, CSTF3,
AP1M1, ARL6IP6, CALCOCO1, CCSER2, CLDN5, BRAT1, CPA5, COL5A2, ACTR1B, BAHD1, CCDC167, CCNE1, CXCR1, BLVRA, BMP1, ARHGAP23, C4B, ALKBH7, CUL4B, CDKL3, CIRBP, CEP250, B4GALT2, DEUP1, ARHGEF10,
CSN2, COLEC10, CHAF1A, ASXL2, CRYGB, COA8, CCDC39, ABHD17B, CREB3L4, INTS11, CHD1, AR, COPS8, ABCC13, CLTC, CLN8, DAPK3, CLK1, ATL3, AEBP2, ARHGEF2, APTX, CD209, AKAP3, ADK,
CNDP2, ACACA, CLTCL1, ACER2, CORO6, ADAM7, BBS2, ATG2B, AKR1D1, B4GALNT3, CAD, CCDC50, ACO2, CARD17P, ARHGAP8, AP2A2, ATG10, CPEB4, CHAD, BRAF, DCBLD2, ADCY9, C1QBP, CD63, CRYBG3,
ARL1, CRAT, CAPN3, APEX2, CNNM2, CPXCR1, CCZ1B, BICDL1, ATP5PD, ADGRG1, CST6, ARL6, ATE1, CXCR4, ACP4, COG5, BROX, BCR, CCDC125, ANKRD49, ARAF, CCL13, CAPZA2, CTSL, BLOC1S4,
COG4, CIZ1, BMX, ARMC3, ABCA12, BIRC8, ANKFY1, ADAM17, CDK15, MCUB, CLN5, ABL2, BABAM2, C6orf89, ARRDC4, ALDH4A1, DCBLD1, AMPH, COL4A3, AFF2, CD83, CEBPB, CDK5R1, ATP6AP1, ATF7IP2,
KNL1, ANXA11, AVEN, CXCL9, CSTB, C1QTNF9, CABLES1, CELSR1, CRISP3, MTNAP1, C14orf180, CACNA1G, CCNYL1, CNTN3, CSNK1G2, AGTPBP1, ALDOA, CENPL, CDC26, CCDC110, BSPH1, AATF, DCAF15, ALDH7A1, CEP55,
COL9A1, CEP57, CEP19, C1orf159, CYP2A6, CCDC107, CABYR, CLCN2, BEGAIN, ADCK5, CC2D1B, CSGALNACT1, DCAF13, BAP1, ALDH3A1, CCAR1, CEACAM19, COBLL1, CLDND2, BCL9L, CA11, COX6B2, CXXC1, CA4, ARGLU1,
CHPF, ATP6V0A4, COBL, COPS7B, ATP1B3, ATP5MG, CMYA5, CDK8, ANXA6, ACO1, CUX2, CDK5RAP2, CDC42EP3, GET3, CCNB1IP1, ALG13, CTBP2, CEACAM21, AZI2, CSRP3, CGNL1, UQCC4, CCDC40, ATP6V0E1, CEPT1,
CRISPLD1, COQ10B, AQP11, ARPP21, CAPS2, AIMP1, DDX25, AUNIP, CAPN14, ANP32A, CDKAL1, CDK12, CD151, CTR9, ATG13, CREB5, CHMP4B, CARD19, CDC25B, CHST3, ATP11C, ABHD2, CYP7A1, ADAM15, ATAD3A,
BCLAF1, MACIR, ARID5B, BZW1, ANP32E, COX6A1, CIRSR, CSMD2, CPQ, BBS4, ACYP2, ADAD2, APRG1, CTU1, BMPR2, APOH, DAZAP2, CD99, ATAD2, CCN2, CREBRF, CA9, CEP76, BMP4, CEP135,
AKAP6, CLP1, BIN2, AHDC1, ARL6IP5, EPOP, CCNB3, BRF2, ACSL4, C20orf141, CARD14, AANAT, DBNL, AP1G1, ADARB1, CPEB3, DAB2, ACAD11, BTG4, ALPI, ARFIP1, COL3A1, CASP5, CABLES2, CCR7,
CBX2, CDCA7, DCTN1, ACOT1, CYB5R3, CUL9, CCDC9B, CCNA2, CCNL1, CKAP2, ABCD1, CPNE3, CDK17, CXCL1, ATAD5, ADRB2, CREB3, CCP110, CRTAP, DCAF5, ADGRE1, BCL2, COLEC11, CCKBR, BAGE3,
CBX3, CCN1, AIF1L, ACTR5, DDX19A, ALDH9A1, ARL3, CDKN2C, AKAP14, BEX2, CELSR3, CALCOCO2, CDC14C, AMACR, BCAS3, DDOST, CDK13, DAZ3, ABCC3, APRT, CENPI, ALDH3B2, BRF1, C5orf46, AKIRIN2,
ATG4B, ARMC9, CASZ1, ACTBL2, CMTM3, CIPC, ASRGL1, BCAS2, CTAG2, ASS1, COL6A2, ASAH1, CSNK1G3, AAAS, BCL7C, ARFRP1, AKR1C3, ATMIN, TMEM266, ACSS1, ARHGEF40, CRY2, COQ8B, ATF7IP, ARMC7,
ABCC8, ATP6V0A2, COPS4, CYP39A1, ADGRA2, CLPTM1, DACH1, CD300LF, DDX18, ODAPH, DAZAP1, DDRGK1, CDC42EP1, COPB2, COPG1, ANXA5, ASIC1, ACTR8, COPRS, ADNP2, ANKRD20A1, BAIAP2L1, BRD1, CD24, ATRIP,
B3GLCT, CDC40, CNTROB, ADAM30, BCL2L10, C9orf72, CCDC9, ALDH16A1, BARD1, ABCB9, CASQ2, CTBP1, AQP5, CDKN1C, BMS1, ASF1A, COL9A2, CTAGE4, ABCA5, CIB1, DDTL, ANKRD26, ANKAR, SPACA9, ATG4C,
C8orf44, CYSLTR1, ARHGEF11, HIKESHI, ATOH8, ANKMY2, ANXA2, BLID, CPSF1, BCAR3, CCNG1, BUD13, AKAP13, BACH1, AIFM1, ANKS1A, CWC22, CSF1, DDIAS, ALAD, ARL4C, ARL15, CPNE8, ARHGAP11A, ARL4D,
COXFA4L3, CPSF4, LINC02903, C3orf38, ACAD9, ANKRD17, ARSD, ACE, CD2AP, CFH, ARHGAP5, APBA3, CCND3, ARHGEF16, C1orf56, BCAR1, ANKH, BRCA1, APBB2, COMP, CERT1, CABIN1, ACTR10, CS, CNOT8,
CCT2, CACFD1, AHR, DCTN2, CDH5, CEL, ADAM32, ABHD4, CD59, BTBD1, CSH1, BBX, ARHGAP1, BIRC2, C11orf52, ASB5, ABR, C19orf18, ACSL1, CTSO, AKR1C2, RTL10, RMP64, ANAPC11, CRB3,
DCTN4, ARHGEF26, CTTNBP2NL, CNKSR1, CSE1L, CTNNB1, COL13A1, DBN1, CDCA3, C1QTNF9B, ALG6, CFAP68, COL14A1, BRWD1, CHORDC1, CATSPERG, ODAD2, FAAP100, BUB3, CAMKV, CDC37L1, BICC1, CSNK1A1L, CAMKK2, AHSA1,
AFTPH, CPSF3, CTSS, CELSR2, ACAA2, CEP295, CAPN1, ANAPC1, ARHGAP25, ACAP2, CEND1, ADGB, MIA2, ANKRD11, ACTR1A, ATG9A, CCDC88C, AKAP12, ADCYAP1R1, ATG4D, CCDC8, CKLF, BCL2A1, ABCC1, CANT1,
CCDC184, ATL1, ANKIB1, C2orf69, ANKRD34A, ART3, BBOF1, B2M, ARID4B, CERCAM, ADGRB3, AFF3, BIRC5, CBX1, ASCC2, CHRDL2, ANGPTL2, API5, AURKB, BRCC3, CERS2, BTN3A3, CAMSAP2, ARHGAP27, A2ML1,
AFF1, DIPK2B, ANKLE2, ATP10A, BCAT2, CMA1, DCTPP1, ATP6V0A1, ANKRD13B, CHMP2B, CCDC134, CALU, ADCYAP1, CETN3, ACP3, DCD, ASL, CTNS, AGXT2, CCND2, CAMK2B, CDK1, PAXX, ADAM33, CLIC5,
CDK5, AKAP19, ARL6IP4, CITED1, COL5A3, CTNNA2, ACAD10, BRD9, C5AR2, ATP5MJ, ATN1, CDH24, FNDC11, ARV1, DAZ2, ADCY6, ARMC1, APOBEC3B, ABCE1, CDKL5, CCL11, DCDC1, AP3S1, CXorf66, ADAM28,
ARHGAP29, CA5BP1, GPAT4, CDC45, ARFGEF1, CACTIN, CAMP, ACACB, CALR, CENPC, CSNK1D, CSTF2T, CHRFAM7A, COX4I1, BSG, CD300A, ALPK1, ASMTL, CDH12, TLE5, DDX23, CAMTA2, CLEC2D, CUTA, ATP5F1A,
CLPX, CNTN2, BDP1, ABCG2, DDX41, CNN3, CMTM5, CTDNEP1, KASH5, ALG1, ACOT4, APOL4, ARID3A, CARHSP1, CHTF18, CCDC137, BRD2, DDX20, CD84, CPM, AMFR, AAMDC, C1orf87, CUL3, ALKBH6,
COTL1, ARFGAP1, CELA3A, CPAMD8, CSNK2A2, FIMP1, CRNKL1, ACSL6, CXCR3, C2CD2, ADRA1A, DDX27, CRCP, DDR1, CLEC12A, CLEC1B, BRD4, SPATA31H1, ARL14EP, ARPP19, CDH10, CHMP1A, BCCIP, CPT2, CDCA2,
C1QTNF7, CTNNBL1, DCK, CEP290, ASH1L, COX15, CMBL, APH1B, AGBL5, ADO, AKNAD1, DDT, APBB1, ACTG1, ADA, CHMP6, C2orf66, CFAP52, COL23A1, CDK18, CDK20, CNNM3, CORO2A, ARHGAP19, ARHGAP42,
AGBL1, ASZ1, ADAMTS18, CHEK1, COL28A1, ASB14, ADRB3, CFAP70, CNNM1, ASNSD1, CNOT11, CYP19A1, WASHC3, CPXM2, AK3, DALRD3, CATSPERB, ARL2, CDK19, CENPT, BRD7, BIN3, ARHGAP20, CCAR2, ACTN4,
CLCN3, AURKAIP1, AVL9, CENPH, FSAF1, CIART, CGB8, CBX6, CYB5D1, AKAP4, COPS7A, APOL2, CEBPZ, CEBPD, ANGPTL4, ABCC5, CD40, ACTG2, BATF2, BCL9, COA7, CGGBP1, COQ10A, BOD1L1, APCDD1L,
DDX3Y, ATRAID, COASY, CLK3, CBR4, CREM, ACYP1, CHD9, BPTF, CRYZ, ATG16L1, LTAP1, ABLIM1, CALR3, COG1, DMAC2, ANKRD33, CXCL10, BCOR, ABI3BP, CDS2, CREG1, ACSL5, CGN, CCDC14,
POLR1G, CBLL1, COL5A1, AP1S1, BIRC6, BDKRB2, B3GALNT2, BUB1B, ASF1B, BCL6B, ACTL6A, FAM174C, CCDC90B, BMPR1B, AACS, CAMKK1, AZGP1, CH25H, CLASP2, CFAP298, BARX1, BOD1, CIT, C1QTNF5, AKAP11,
AP5S1, ARHGEF18, CDC34, CRY1, CHPT1, CAT, ARRDC3, FAM241B, CASP8AP2, CDCA8, CDKN1A, ARID1A, BCL2L12, ALMS1, ATXN7L3, CFAP65, CSMD3, CEP112, ANO10, CD33, CHCHD4, CALM1, CDCA7L, CFTR, BTN3A2,
ADAM11, ASB17, ADGRF4, COMMD4, C2CD5, ANKRD54, FAAP24, AGR2, CLDND1, DDX19B, ADAM21, ARL8A, CIC, BSPRY, BRPF3, CRYGD, AMOTL2, ATP1A1, CHDH, CYB561, CLDN7, CEP85, CHCHD7, AMHR2, DAP,
ABTB2, ATG9B, CEP164, ATF1, AHCTF1, COQ8A, CRKL, DDX21, APOBR, ATG14, COL6A5, CAMK2D, CAMK1D, CRABP2, DDC, CHD8, ATP8B3, SPMIP6, COPS3, DCAF4, AGBL3, B4GALT7, ERG28, BET1L, APH1A,
CHRNA7, COL4A2, CTDP1, ALDH1B1, CTIF, AGAP1, CAP2, BAGE2, ADAMTSL5, AKR1B1, CCDC59, TERB1, DDX42, DIPK2A, CHFR, ATG4A, CDC5L, B3GAT3, DAZL, AKAP1, ANO1, ACTL8, C2CD3, BANP, COL16A1,
ACRV1, ANTXR2, C18orf54, CHRAC1, ANKRD12, AMOTL1, ALG5, CIAPIN1, CD109, BUB1, ACADSB, AKAP8L, ADHFE1, MTRFR, DAP3, CD300LG, CAV1, DDHD2, COQ7, ANGPT4, AKTIP, AP1AR, CDK5RAP1, BCL7B, CCNI2,
CLN3, ARMCX1, AOPEP, APEH, CHMP5, ARVCF, ALS2, BBS9, AGGF1, DBI, CEBPG, CACYBP, CKAP2L, CDC20, CENPE, DCLRE1C, CWF19L2, CNOT2, COPZ1, BAZ2A, GPAT3, CLPB, CIB4, CRTC3, ARHGEF1,
ATP2A3, CISH, ADCY4, BTC, CEP192, BCKDHA, ADPRHL1, BAG6, CAMK2G, CSNK2A1, AMZ2, ATG2A, CRTC1, CCZ1, CCPG1, ANAPC15, CNKSR2, ATP5F1C, ASAP2, C2CD2L, TEKTL1, ARPC5L, BRMS1L, CEP44, ADPGK,
CDCP1, CELF2-AS1, CNN1, DAZ4, ACTA1, BNIP3, CLMN, BRME1, ABHD16A, CASS4, CMSS1, CYP4F8, CNOT7, CCIN, CCND1, ALG2, ARHGAP12, ARMCX4, BECN1, CENPQ, ADGRG6, ACTRT2, AASDH, CMC2, CLSTN2,
CLPSL1, DNAAF19, CCDC80, CAP1, CHST4, IFT38, CGB3, ALPG, AKT1S1, ALPP, ASB9, CATSPERE, CRISP2, DCXR, CCNDBP1, ARFIP2, ABHD13, CHD6, BRMS1, JHY, ATP6V1D, CPLANE1, CTCFL, C2orf15, CST9L,
CPSF7, CA14, DCUN1D3, ARHGAP36, ABCF1, CBX8, CREB1, ABCC10, ADCK1, ATXN2, BPIFA3, CCDC180, APOLD1, BCAM, BMP7, ACP6, CDIPT, CMTM6, CCNP, ODAD1, ACR, CUL5, ATXN1, DEPP1, AOAH,
CHAMP1, CTDSP1, CBR1, CHCHD3, CNOT10, CDC123, CPNE2, DDB1, CSRP1, CYB561A3, GCNA, CYFIP1, COA6, CHAT, C14orf93, ASIC3, CDC42BPB, COG8, CREBZF, DDX4, MISO1, CHIC1, CSNK1A1, CSF3R, ASTN2,
BCO2, CCNE2, CRACR2B, CDAN1, CSN3, CAPRIN1, ASTE1, CLCN7, AKR1C8, ALG3, APPBP2, CUX1, CCT6B, ARHGAP26, COL18A1, CARF, CEP41, BTRC, APBA2, CLK2, DGLUCY, ATG12, APOBEC3D, CNOT4, AK2,
BCKDK, COX18, ATP1A2, CGB7, VPS35L, ACAD8, ALDH1A3, CEP104, ACP5, ACP1, CMTR2, ADAM18, COA1, CCDC47, ABCB1, CARD8, CYP4V2, ARFGEF3, ATP6AP2, CTAGE8, ARSK, CTU2, C19orf33, CFAP263, BLOC1S2,
AGPAT5, BFSP1, AMBRA1, ARPC4, CSTA, CEP350, ACTL7B, CNTN4, CATSPERD, CLDN6, ATP9B, DCAF17, CSHL1, COLEC12, CETN2, BMPR1A, C9orf57, CXXC5, CEP68, CCT8, ACAA1, ATXN3, ARF6, BCKDHB, ACTR6,
CENPU, CKS1B, BEAN1, CYP11A1, CGA, TRMO, ALYREF, CCDC126, ADAR, AMPD2, CHML, AQR, COL4A5, ADAM5, CISD2, DAXX, ARID1B, CELF1, DCST1, AQP1, ARHGEF5, DAW1, ABL1, ATP2C1, ATP5IF1,
ODR4, APOL6, CYLD, CEP120, ASB7, DBR1, ABHD17C, SPOUT1, CAAP1, DCAF11, CDC16, ARL13A, AGTR2, ANAPC7, ADH7, CSNK1E, AP2S1, ARID3B, ADGRF2P, CYS1, ATP2A2, CDH1, ABHD17AP1, KAT14, CXCL12,
ACTL9, CPSF6, ANXA3, ALKBH5, CD46, CPE, KYAT3, ANKHD1, CLIC1, ALS2CL, CHAF1B, UTP4, C19orf12, ATP4A, CRISPLD2, ACD, CLN6, AHI1, CDY2A, ASNS, ALG9, CFAP45, ABHD11, CKB, CYBRD1,
CAV2, ADRM1, BMP2K, AKT3, CPSF2, BANF2, ACE2, COA4, ANKRD23, CD99L2, CHUK, ALKBH4, PCOTH, BPIFB1, AMMECR1, CTPS1, ARHGEF15, CBLB, DCAF10, CDK2AP1, ANKEF1, AKR1B15, CSTL1, CHSY3, ATL2,
C1QTNF6, AGBL2, BNIPL, ASPG, AFAP1L2, DCLRE1B, ASB2, CRIM1, ABCB5, CDON, CCDC92, DDR2, ARL4A, APOL1, CPNE4, CYYR1, RLIG1, ALDH18A1, ASB1, ARIH2OS, CXCL16, ANKS6, CORO1B, CCNL2, AP2M1,
CDC7, DDX17, CAPN11, CD55, APOL5, CD274, ABCC12, C6orf62, CHRM3, CTDSPL2, APPL2, ATP5PO, CLINT1, CLCC1, FAM194C, ARHGAP21, CRYBG1, COX17, DACT2, CSNK2B, CTSF, CYTIP, ADRB1, NCBP3, ANXA1,
BNC2, COPE, CAMSAP1, COL4A1, AVIL, AGA, APOBEC4, BCAP29, ATP11B, APPL1, ATP6V1G1, AKR1E2, ANP32D, AK6, MTRES1, CYLC1, CLEC7A, CERS3, ACAP3, BRI3, ALAS2, BTN2A1, ARHGEF3, BRSK1, CTNNA1,
CAPZB, CFDP1, ARHGAP44, CCNI, CEP85L, CLUH, DCP1A, APMAP, CAB39L, CLEC10A, ARMH4, DDX1, ADAMTS6, CHST1, ATPAF1, CMAS, CSPP1, CHD4, COX7B, CXADR, ACP2, CDH2, HDHD5, SPEM2, CHST15,
CRTC2, CHID1, CNIH4, DMAC2L, ATP6V0E2, CHLSN, CTSZ, CYP2C8, ARNT, ARAP3, COPS5, BST2, DDAH2, COG3, ABHD10, BAG3, ARMCX6, BCL2L13, CMIP, CTAGE1, APLP2, DDAH1, AGFG1, CHMP3, COMT,
CSAG3, AP4S1, CBFA2T2, CUL4A, EMSY, ACOX1, ARHGEF39, ADAMTS7, CAPRIN2, BTK, BEND7, ABCF3, ASH2L, CD68, CDR2, CDC6, CD2BP2, CKAP5, DCTD, APEX1, ARMC6, CLK4, CNIH1, BBC3, CENPO,
CSDE1, CDSN, ACBD4, DAAM1, AP3M1, CLEC3B, BMP8B, CAST, ACSBG2, CMTM7, CD276, CENPP, DAZ1, CCDC86, AIG1, CD86, ATR, CD320, ARHGAP30, ATP8B1, CSF1R, CACUL1, CAPN10, DDX3X, BCL2L11,
AK7, ABI1, CDC42, BACE2, APOBEC3G, AGPAT3, DDIT4, AHSG, ATP8B2, DDI1, BAIAP2, ATIC, CDHR1, CD34, ANKRD13C, ANXA4, ADORA3, ACOT13, ACOT9, CYP2U1, ARSB, GOLM2, CNBP, BAX, BTG3,
CDV3, ATF6, ARFGAP3, FMC1, C1orf35, CARS1, CORO7, CYP4Z1, COL15A1, ABLIM3, CAPSL, CMTR1, CTRB2, ATF2, C1QL4, CYB5R4, C1GALT1C1, CCDC91, DAPK2, DAGLB, CHMP7, CAPN2, CENPA, ACIN1, CTBS,
CRIP2, BTD, ADPRM, COX16, ACOT7, ARF5, CDK11A, ACBD6, ANKRD28, CYSLTR2, CLEC4M, CTNNAL1, ZNG1C, ATP8A2, CLTA, APOM, C18orf32, C16orf46, DACT1, AJUBA, CPS1, AUP1, AK9, CHERP, CACNA1H,
TSLIG2, AREL1, ASAP3, CLASRP, AHCYL1, CALM2, CDC14A, ARRB2, CSF2RA, ATXN10, BZW2, ANKRD7, ABCC11, ACOT2, ACSS3, ABCA7, ARMC10, ADIPOR2, BCORL1, CPEB1, BRD3, CMKLR1, ADD3, CLIP3, APC,
BTBD9, BPIFB2, ANO4, CCNO, C1QL1, BTBD7, CFL2, ARCN1, BNIP2, ATRX, ALDH3A2, B4GALT1, ARHGAP22, COX7A1, ACKR3, BET1, BDH1, CRK, COA3, CENPN, CLGN, C1orf115, AKR7A2, CA2, SLF1,
CHKA, ATP1A4, CLCNKB, CLPP, AMOT, ARHGDIA, CNST, CCNH, DCAF16, CETN1, CHD5, BAZ1A, CRH, CNNM4, CUL7, CDC25C, CFAP58, CSRP2, C1D, CASP4, CDH13, AUH, CLIC4, CCNB2, CHST14,
CYTH3, CD200R1, CCNK, ADAM10, ADAT1, CWC15, CCDC66, CNPY3, CUL2, DCAF8, ADGRG2, CHURC1, BAD, BRD8, CDADC1, AGK, ANGPTL1, ACTRT1, COIL, CCNT2, COL6A3, CMPK2, CHST9, CBFB, CDH3,
AKR1C1, ADRA2A, DBP, ARID4A, ARF3, CADPS2, BTBD2, DDX39A, DBF4, AKR1A1, AVPI1, CD27, DCTN5, ACTB, APOA1, COMMD1, CCNB1, ARHGAP17, ABCB8, CCDC181, ANXA8, DCAF7, CD9, DBNDD2, COG7,
AOC3, CCDC136, CALD1, AIF1, QTGAL, ARHGEF9, AADACL3, CCNT1, CDY1, CYP4B1, CYP27C1, AASDHPPT, ABHD17A, CPPED1, CATSPER2, DAB2IP, ACVR1, ARHGAP35, CCRL2, CALHM3, CALCR, CDC42EP4, ADH1B, B3GNT1, ASCC1,
ANKRD6, ARAP1, ARPC1A, CDC37, ABCA8, CALML4, CRYBA2, ASPHD1, AADACL2, ART5, AKIRIN1, CDIP1, CREB3L2, CWF19L1, CPZ, ACBD3, CCDC88A, CHCHD1, CYSRT1, CASC3, CTPS2, CHD7, DCAF6, CAMSAP3, CASP9,
AAGAB, ATP5F1B, ASB13, BTN1A1, ANGPT2, CCNY, CDY1B, ATF5, ALKBH8, ARHGAP33, A1BG, ATPAF2, DDI2, ADAD1, DDX24, CALCRL, DDX11L8, CGB5, ACTA2, ARMC12, AQP8, ACTL7A, ANKMY1, CALM3, COX20,
BORA, ARHGEF12, C3orf18, ASXL1, CSTF2, CDK7, ALDH5A1, CFL1, C19orf47, CNPPD1, CRYZL1, CHEK2, DAOA, CAPNS1, CEP162, APLP1, C11orf68, CTTN, ARF4, BMAL2, AFAP1, CTTNBP2, ARRB1, ADAM29, CCT5,
B4GALT5, ATP7A, CAPN6, DARS2, CYTH2, APAF1, ADI1, CES2, CYREN, SPRING1, CWC27, CES1, CENPM, CCDC87, BCLAF3, C14orf119, CEP72, ACSBG1, CHTOP, CD44, ARF1, CAND2, ARL8B, DDX28, CTSB,
BAZ2B, CYLC2, ATXN2L, BACC1, ACSS2, CHD1L, AGTR1, AGPS, CRIP1, CEP128, AHCYL2, C1orf52, AGO1, CYB5R1, COL17A1, CUEDC2, ATP2B1, ACSL3, CAB39, COPS6, C1QL3, ADRA1D, ANKRD27, BCAT1, ABCC4,
AHSP, ALCAM, CLDN14, AXL, AGAP3, CSH2, CYP1A1, ATP13A3, CGREF1, ATP5MF, BYSL, ADAM2, ATAD2B, CANX, CBX5, AGMAT, CLPTM1L, CENPV, CLNS1A, B4GALNT2, C6, ARHGEF28, C1orf198, COL6A1, DDX31,
ANKRD13A, AMD1, ABT1, ARL6IP1, CENPF, NAXD, COG2, ARHGAP4, CTRB1, ARID5A, ACTN1, CINP, BLM, APLF, CDC73, CSTF1, ABCC2, CD58, DCPS, ATG5, CDT1, ARL17B, CEP131, CNOT6L, CST8,
S1PR3, ADGRE5, ALDH1A2, DCP2, ATP6V1E2, CNEP1R1, CREBBP, DDX39B, DCUN1D4, BRPF1, DDX10, ABHD12, ANAPC5, ZNG1E, ACOXL, BIN1, ANKZF1, CLIP1, AAK1, CC2D1A, B3GNT3, CEP95, BMPER, DCST2, CDC27,
CST3, AFAP1L1, CDK14, COL7A1, ADSS1, CPVL, ACOX3, BLZF1, ASPSCR1, ATP1B1, CLOCK, BICD2, ANKRD37, CTSA, CDS1, ATG7, ARHGAP39, ASPH, CARS2, BBS1, CPOX, CILP, CDC14B, AP3M2, ALPL,
CFD, ABCB7, CHMP4A, CYP27A1, ASAP1, ASB8, DAPP1, C6orf120, APOBEC3F, BOP1, CSN1S1, DDO, CDCA5, CDK10, ANKRD46, ALDH3B1, ASXL3, CCNA1, PRMT2IP, AHNAK2, AIMP2, AAMP, CKAP4, BRS3, CCDC62,
ARID2, CLC, ASB3, CRYM, CDKN2AIP, COX7C, CCDC6, BLOC1S3, ANK3, CPXM1, AMIGO2, ADAM9, ACVR1B, BRIP1, BRDT, ADCY10, CNN2, CTNND1, VPS50, ALKBH2, DDX11, CLASP1, CAND1, AKR7L, COPB1,
CFLAR, ADAMTS13, CD69, ARHGEF17, BMF, ATP13A1, AKAP17A, CDKN1B, AIDA, BBS5, AGFG2, CYP4F12, BCL2L2, RUSF1, AFF4, CCSAP, FLACC1, ACER3, AURKA, ABCA2, ARHGAP11B, CDK16, BAG2, CUL1, CAPG,
CSAG2, CDC42EP2, CEP170P1, ADD2, ATAD3B, ARFGEF2, CLSPN, DCP1B, ATP6V1H, ABI3, CACHD1, ATXN1L, ACLY, ARL5A, CBL, AP1S2, CRAMP1, ADCY5, CD302, AP2B1, ABCF2, ANO6, AURKC, ANKRD13D, BCDIN3D,
AHRR, CLDN12, CLU, CASKIN2, AP3B1, BABAM1, C4A, ANAPC4, APOL3, ANLN, DCT, ADGRF5, A2M, ACVRL1, CSK, ACVR2A

Gene set: reproductive system
In women, the organs that are directly involved in producing eggs and in conceiving and carrying babies. In men, the organs directly involved in creating, storing, and delivering sperm to fertilize an egg. (BRENDA Tissue and Enzyme Source Ontology, BTO_0000081)
